# regulation of base-excision repair

Organism: Macaca mulatta
Source: Gene Ontology annotations
Aspect: biological process
Evidence codes: IEA electronic annotation

Any process that modulates the frequency, rate or extent of base-excision repair.

Genes annotated directly (2):
- PARP1 (poly(ADP-ribose) polymerase 1): involved in, IEA
- XRCC1 (X-ray repair cross complementing 1): involved in, IEA

Further genes annotated to more specific terms (2):
FAM168A, RPS3

Identifier: GO:1905051
Synonyms: regulation of BER
Parent terms: is a regulation of DNA repair
Regulates: regulates base-excision repair
Child terms with annotated genes: positive regulation of base-excision repair (2)
